Gene set: regulation of cyclin-dependent protein serine/threonine kinase activity
Species: Homo sapiens
Database: Harmonizome dataset GO Biological Process Annotations
Description: Any process that modulates the frequency, rate or extent of cyclin-dependent protein serine/threonine kinase activity. (Gene Ontology, GO_0000079)
Link: http://amigo.geneontology.org/amigo/term/GO:0000079
Set type: biological process
Association: gene-biological process associations from curated gene annotations
Measurement: association by literature curation

Genes (85):
ADAM17, AKT1, APC, BCCIP, BLM, CASP3, CCNA1, CCNA2, CCNB1, CCNB2, CCNB3, CCNC, CCND1, CCND2, CCND3, CCNE2, CCNG1, CCNH, CCNK, CCNL1, CCNL2, CCNQ, CCNT1, CCNT2, CCNY,
CCNYL1, CDC25A, CDC25C, CDC37, CDC6, CDK5R1, CDK5R2, CDK5RAP1, CDK5RAP3, CDK7, CDKN1A, CDKN1B, CDKN2A, CDKN2B, CDKN2C, CDKN2D, CDKN3, CEBPA, CKS1B, CKS2, CNPPD1, DIRAS3, EGFR, FBXO7, FGF10,
GADD45A, GTF2H1, GTPBP4, HERC5, HEXIM1, HEXIM2, HHEX, HSPA2, INCA1, KAT2B, LATS1, LATS2, MAPRE3, MEN1, MNAT1, MYOCD, NR2F2, PDGFB, PKD1, PKD2, PKMYT1, PLK1, PROX1, PSMD10, PSRC1,
PTEN, RGCC, SERTAD1, SFN, SPDYA, SRC, STIL, TFAP4, TNFAIP3, WEE2
